Organism: Homo sapiens
Source: Harmonizome dataset GeneRIF Biological Term Annotations
Set type: biological term
Association: gene-biological term associations from literature-supported statements describing functions of genes
Measurement: association by literature curation

Genes (10):
KLF4, CASP3, GSTA2, HLA-B, HLA-A, GSTA3, TNF, CASP8, GPA33, HLA-DRB1

Gene set: a33
